Organism: Dictyostelium discoideum
Source: Gene Ontology annotations
Aspect: molecular function
Evidence codes: IDA direct assay

Genes annotated directly (1):
- porA (hypothetical protein): enables, IDA PMID:1328220

GO term: porin activity
Enables the transfer of substances, sized less than 1000 Da, from one side of a membrane to the other. The transmembrane portions of porins consist exclusively of beta-strands which form a beta-barrel. They are found in the outer membranes of Gram-negative bacteria, mitochondria, plastids and possibly acid-fast Gram-positive bacteria.
Identifier: GO:0015288
Synonyms: porin
Parent terms: is a wide pore channel activity
